# Mouse 166 L2/3 IT ENTl

Organism: Mus musculus
Source: Enrichr library Allen Brain Atlas 10x scRNA 2021
Set type: marker genes of a cell type
Resource: https://portal.brain-map.org/

Up-regulated or higher (44):
- AC154509.1
- Ackr1 (atypical chemokine receptor 1)
- Akirin2 (akirin 2)
- Atp6ap1l (ATPase, H+ transporting, lysosomal accessory protein 1-like)
- Bod1 (biorientation of chromosomes in cell division 1)
- C2cd2l (C2 calcium-dependent domain containing 2-like)
- Epha10 (Eph receptor A10)
- Fam171a1 (family with sequence similarity 171, member A1)
- Fam3c (FAM3 metabolism regulating signaling molecule C)
- Fbxo34 (F-box protein 34)
- Fmr1 (fragile X messenger ribonucleoprotein 1)
- Golph3 (golgi phosphoprotein 3)
- Gpr137c (G protein-coupled receptor 137C)
- Gprin1 (G protein-regulated inducer of neurite outgrowth 1)
- Grem2 (gremlin 2, DAN family BMP antagonist)
- Hrk (harakiri, BCL2 interacting protein (contains only BH3 domain))
- Kcnj4 (potassium inwardly-rectifying channel, subfamily J, member 4)
- Klhdc1 (kelch domain containing 1)
- Lancl2 (LanC (bacterial lantibiotic synthetase component C)-like 2)
- Limd2 (LIM domain containing 2)
- Lsm7 (LSM7 homolog, U6 small nuclear RNA and mRNA degradation associated)
- Map9 (microtubule-associated protein 9)
- Mrps18a (mitochondrial ribosomal protein S18A)
- Nectin1 (nectin cell adhesion molecule 1)
- Pgap1 (post-GPI attachment to proteins 1)
- Phactr2 (phosphatase and actin regulator 2)
- Pkib (protein kinase inhibitor beta, cAMP dependent, testis specific)
- Plxnc1 (plexin C1)
- Ptpro (protein tyrosine phosphatase receptor type O)
- Rab40b (Rab40B, member RAS oncogene family)
- Rfx3 (regulatory factor X, 3 (influences HLA class II expression))
- Rnf141 (ring finger protein 141)
- Scand1 (SCAN domain-containing 1)
- Sdc3 (syndecan 3)
- Sh3kbp1 (SH3-domain kinase binding protein 1)
- Shoc2 (Shoc2, leucine rich repeat scaffold protein)
- Smarca1 (SNF2 related chromatin remodeling ATPase 1)
- Spcs1 (signal peptidase complex subunit 1 homolog (S. cerevisiae))
- Tmed7 (transmembrane p24 trafficking protein 7)
- Tmem35a (transmembrane protein 35A)
- Trank1 (tetratricopeptide repeat and ankyrin repeat containing 1)
- Trps1 (transcriptional repressor GATA binding 1)
- Vldlr (very low density lipoprotein receptor)
- Ypel2 (yippee like 2)

Down-regulated or lower (6):
Gabrg3, Peg3, Zeb2, Frmpd4, Cacna2d3, Satb2
